microRNA set: selenide, water dikinase activity (GO:0004756)
Species: Mus musculus
Database: miEAA, GO Annotations indirect mature

microRNAs (2):
mmu-miR-301b-3p, mmu-miR-34b-5p
